Organism: Homo sapiens
Source: Enrichr library lncHUB lncRNA Co-Expression
Set type: genes whose expression correlates most with the named gene across public RNA-seq samples
Resource: https://amp.pharm.mssm.edu/lnchub/

Genes (100):
BTBD18, ANKAR, OCLM, SPDYE9, KCNRG, SPDYE2B, EBLN2, AVL9, NUDT13, HELZ, TLDC2, OR13C3, N4BP2L2, ZNF852, INO80D, PBOV1, TAS2R3, SPDYE16, ZNF800, PHC3, ZNF451, GPALPP1, UBE3D, SPIN2A, TAS2R43,
ATAD2B, ZNF81, ANKRD36B, SPDYE21, FRYL, TAS2R50, ADAT2, ANKRD36, BRWD3, RC3H1, LRTM3, ZNF91, ZNF66, ZNF717, GPR52, SPDYE2, SPDYE5, STK4, SUGT1, SPDYE6, TAS2R19, TYW5, PRSS48, TAS2R46, RBM26,
XPO4, OR13D1, ANKRD44, POU5F2, TMPPE, BRCA2, BIRC6, FSIP2, TAMM41, TAS2R20, GDAP2, C6orf163, NHLRC3, TNRC6B, USP45, ZNF518A, ZNF460, GPR18, PUS7L, GCNT7, DIAPH2, DGKH, SLC60A2, KMT2C, TRIM13,
ZNF207, ZMYM2, PLCB4, BAZ2B, ARL13A, TAS2R30, ANKRD61, SHPRH, UBN2, LCOR, PROX2, SPDYE1, VPS13C, TAS2R13, TPP2, GLIPR1L1, SUMO4, DMXL2, TAS2R4, TAS2R31, ZNF808, INTS6, ZNF782, SMG1, C11orf65

Gene set: CHN2-AS1
